chemokine production
Danio rerio, ZFIN single-gene phenotypes, by affected structure or process

The appearance of a chemokine due to biosynthesis or secretion following a cellular stimulus, resulting in an increase in its intracellular or extracellular levels. All chemokines possess a number of conserved cysteine residues involved in intramolecular disulfide bond formation. Some chemokines are considered pro-inflammatory and can be induced during an immune response to recruit cells of the immune system to a site of infection, while others are considered homeostatic and are involved in controlling the migration of cells during normal processes of tissue maintenance or development. Chemokines are found in all vertebrates, some viruses and some bacteria.

Identifier: GO:0032602
Synonyms: chemokine anabolism; chemokine biosynthesis; chemokine formation; chemokine synthesis
Parent terms: is a cytokine production
Aspect: biological process

Genes whose perturbation gives this phenotype (1):
- apc (APC regulator of WNT signaling pathway): (disrupted) apc<hu745/hu745> ZDB-PUB-081114-13
